Regulator: Ddb1 (damage specific DNA binding protein 1)
Species: Mus musculus
Database: RegNetwork

Targets (35):
- Dda1 (DET1 and DDB1 associated 1)
- Dcaf12 (DDB1 and CUL4 associated factor 12)
- Gtf2h3 (general transcription factor IIH, polypeptide 3)
- Dcaf6 (DDB1 and CUL4 associated factor 6)
- Rad23b (RAD23 homolog B, nucleotide excision repair protein)
- Dcaf8 (DDB1 and CUL4 associated factor 8)
- Ercc5 (excision repair cross-complementing rodent repair deficiency, complementation group 5)
- Pou5f1 (POU domain, class 5, transcription factor 1)
- Ccnh (cyclin H)
- Dcaf5 (DDB1 and CUL4 associated factor 5)
- Trp53 (transformation related protein 53)
- Rpa2 (replication protein A2)
- Ercc3 (excision repair cross-complementing rodent repair deficiency, complementation group 3)
- Trpc4ap (transient receptor potential cation channel, subfamily C, member 4 associated protein)
- Rpgrip1l (Rpgrip1-like)
- Mnat1 (menage a trois 1)
- Dcaf11 (DDB1 and CUL4 associated factor 11)
- Iqcb1 (IQ calmodulin-binding motif containing 1)
- Dcaf13 (DDB1 and CUL4 associated factor 13)
- Det1 (DET1 partner of COP1 E3 ubiquitin ligase)
- Ercc8 (excision repaiross-complementing rodent repair deficiency, complementation group 8)
- Dcaf4 (DDB1 and CUL4 associated factor 4)
- Rpa3 (replication protein A3)
- Dcaf7 (DDB1 and CUL4 associated factor 7)
- Cul4a (cullin 4A)
- Sf3b1 (splicing factor 3b, subunit 1)
- Cdk7 (cyclin dependent kinase 7)
- Xpc (xeroderma pigmentosum, complementation group C)
- Rpa1 (replication protein A1)
- Dcaf10 (DDB1 and CUL4 associated factor 10)
- Ddb2 (damage specific DNA binding protein 2)
- Ercc2 (excision repair cross-complementing rodent repair deficiency, complementation group 2)
- Dcaf17 (DDB1 and CUL4 associated factor 17)
- Cdt1 (chromatin licensing and DNA replication factor 1)
- Gtf2h4 (general transcription factor II H, polypeptide 4)
